Organism: Danio rerio
Source: FishEnrichr library GO Biological Process 2018
Set type: genes annotated to a Gene Ontology biological process

Genes (29):
- ctnnd2b (catenin delta 2b)
- cxcl12a (C-X-C motif chemokine ligand 12a)
- nav1b (neuron navigator 1b)
- hgfb (hepatocyte growth factor b)
- met (MET proto-oncogene, receptor tyrosine kinase)
- sdccag8 (SHH signaling and ciliogenesis regulator sdccag8)
- cdh1 (cadherin 1, type 1, E-cadherin (epithelial))
- lama1 (laminin subunit alpha 1)
- prickle1b (prickle homolog 1b)
- igsf10 (immunoglobulin superfamily, member 10)
- scrib (scribble planar cell polarity protein)
- prickle1a (prickle homolog 1a)
- pbx4 (pre-B-cell leukemia transcription factor 4)
- nhsl1a (NHS-like 1a)
- nhsl1b (NHS-like 1b)
- cars2 (cysteinyl-tRNA synthetase 2, mitochondrial)
- cxcl12b (C-X-C motif chemokine ligand 12b)
- supt5h (SPT5 homolog, DSIF elongation factor subunit)
- hdac1 (histone deacetylase 1)
- rest (RE1-silencing transcription factor)
- pomgnt2 (protein O-linked mannose N-acetylglucosaminyltransferase 2 (beta 1,4-))
- olig2 (oligodendrocyte lineage transcription factor 2)
- cntn2 (contactin 2)
- cdh2 (cadherin 2, type 1, N-cadherin (neuronal))
- cxcr4b (C-X-C motif chemokine receptor 4b)
- hgfa (hepatocyte growth factor a)
- vangl2 (VANGL planar cell polarity protein 2)
- ackr3b (atypical chemokine receptor 3b)
- adgra3 (adhesion G protein-coupled receptor A3)

Set: neuron migration (GO:0001764)
